# glycine binding

Organism: Xenopus laevis
Source: Gene Ontology annotations
Aspect: molecular function
Evidence codes: IEA electronic annotation

Binding to glycine, aminoethanoic acid.

Genes annotated directly: enables, IEA (4):
- glra3.S (glycine receptor alpha 3 S homeolog)
- glra3.L (glycine receptor alpha 3 L homeolog)
- glra2.L (glycine receptor alpha 2 L homeolog)
- glra2.S (glycine receptor alpha 2 S homeolog)

Identifier: GO:0016594
Synonyms: aminoacetic acid binding; aminoethanoic acid binding; Gly binding
Parent terms: is a amino acid binding; is a carboxylic acid binding; is a cation binding
